GO Biological Process Annotations 2025
Organism: Homo sapiens
Source: Harmonizome
curated annotations of genes with biological processes

## protein localization to phagocytic vesicle
Genes: TAX1BP1

## regulation of postsynaptic density organization
Genes: ABI3, CRIPT, LILRB2, LRFN4, LRRC4B

## chaperone-mediated autophagy
Genes: CLU, HSP90AA1, HSPA8, LAMP2

## monounsaturated fatty acid metabolic process
Genes: GLYATL2, SCD

## protein localization to M-band
Any process in which a protein is transported to, and/or maintained in, the M band. The M band is the midline of aligned thick filaments in a sarcomere. (Gene Ontology, GO_0036309)
Genes: ANK2, OBSCN

## lipoprotein localization to membrane
Genes: ZDHHC3

## T-tubule organization
A process that is carried out at the cellular level that results in the assembly, arrangement of constituent parts, or disassembly of the T-tubule. A T-tubule is an invagination of the plasma membrane of a muscle cell that extends inward from the cell surface around each myofibril. (Gene Ontology, GO_0033292)
Genes: ANK2, BIN1, CAV3

## regulation of rRNA stability
Genes: DDX49

## regulation of post-translational protein modification
Any process that modulates the frequency, rate or extent of post-translational protein modification. (Gene Ontology, GO_1901873)
Genes: ABCA2, CRTAP, EGR1, P3H1, PPIB

## termination of signal transduction
The signaling process in which signal transduction is brought to an end rather than being reversibly modulated. (Gene Ontology, GO_0023021)
Genes: GBA1, PRKCD, SMPD1

## ureteric bud formation
The developmental process pertaining to the initial formation of the ureteric bud from the Wolffian duct. This process begins when the bud protrudes from the duct and ends when it is a recognizable bud. (Gene Ontology, GO_0060676)
Genes: GATA3

## negative regulation of chaperone-mediated protein folding
Any process that stops, prevents or reduces the frequency, rate or extent of chaperone-mediated protein folding. (Gene Ontology, GO_1903645)
Genes: PDCD5, PDCL3

## cobalt ion transport
The directed movement of cobalt (Co) ions into, out of or within a cell, or between cells, by means of some agent such as a transporter or pore. (Gene Ontology, GO_0006824)
Genes: SLC11A2, SLC30A5, SLC39A8, SLC41A2

## regulation of exocyst localization
Any process that modulates the localization of exocysts. An exocyst is a protein complex peripherally associated with the plasma membrane that determines where vesicles dock and fuse. (Gene Ontology, GO_0060178)
Genes: RALB

## RNA repair
Any process that results in the repair of damaged RNA. (Gene Ontology, GO_0042245)
Genes: FTO

## positive regulation of GTP binding
Genes: CLN5

## export from the mitochondrion
Genes: ABCB10, GHITM, LETM1, SLC8B1

## positive regulation of hemoglobin biosynthetic process
Any process that activates or increases the frequency, rate or extent of the chemical reactions and pathways resulting in the formation of hemoglobin, an oxygen carrying, conjugated protein containing four heme groups and globin. (Gene Ontology, GO_0046985)
Genes: ABCB10, KLF4, LDB2, PRMT1, SLC25A37, SLC6A9

## nuclear polyadenylation-dependent snRNA catabolic process
Genes: EXOSC10, ZCCHC7

## meiotic mismatch repair
A system for the identification and correction of base-base mismatches, small insertion-deletion loops, and regions of heterology that are present in duplex DNA formed with strands from two recombining molecules. Correction of the mismatch can result in non-Mendelian segregation of alleles following meiosis. (Gene Ontology, GO_0000710)
Genes: MSH6

## negative regulation of mitotic recombination
Any process that inhibits or decreases the rate of DNA recombination during mitosis. (Gene Ontology, GO_0045950)
Genes: TERF2, ZSCAN4

## glial cell migration
The orderly movement of a glial cell, non-neuronal cells that provide support and nutrition, maintain homeostasis, form myelin, and participate in signal transmission in the nervous system. (Gene Ontology, GO_0008347)
Genes: AZU1, CCL2, CCL3, CD9, TGFB2, VCAN

## calcium activated phospholipid scrambling
The movement of a population of phospholipid molecules from one leaflet of the plasma membrane bilayer to the opposite leaflet as a result of a calcium stimulus. (Gene Ontology, GO_0061588)
Genes: ANO6, ANO7, PLSCR4

## negative regulation of mRNA 3'-end processing
Any process that stops, prevents, or reduces the frequency, rate or extent of mRNA 3'-end processing. (Gene Ontology, GO_0031441)
Genes: BARD1

## non-canonical inflammasome complex assembly
Genes: CASP4, GBP1, NR4A1

## negative regulation of integrin biosynthetic process
Any process that stops, prevents, or reduces the frequency, rate or extent of the chemical reactions and pathways resulting in the formation of integrins. (Gene Ontology, GO_0045720)
Genes: AREG, TMEFF2

## ciliary basal body organization
A process that is carried out at the cellular level which results in the assembly, arrangement of constituent parts, or disassembly of a ciliary basal body, a short cylindrical array of microtubules and associated proteins found at the base of a eukaryotic cilium (also called flagellum). (Gene Ontology, GO_0032053)
Genes: CCP110, DZIP1, FOXJ1, RTTN

## telomeric loop formation
The process in which linear telomeric DNA is remodeled into duplex loops, by the invasion of a 3' single-stranded overhang into the duplex region. (Gene Ontology, GO_0031627)
Genes: DCLRE1B, TERF2

## UDP-D-xylose metabolic process
The chemical reactions and pathways involving UDP-D-xylose, uridinediphosphoxylose, a substance composed of xylose in glycosidic linkage with uridine diphosphate. (Gene Ontology, GO_0033319)
Genes: UXS1

## regulation of mitochondrial RNA catabolic process
Any process that modulates the frequency, rate or extent of the chemical reactions and pathways involving catabolism in the mitochondrion of RNA transcribed from the mitochondrial genome. (Gene Ontology, GO_0000960)
Genes: GRSF1, PNPT1, SUPV3L1

